Phenotype: Dental malocclusion
Species: Homo sapiens
Database: Human Phenotype Ontology gene annotations
Description: Dental malocclusion refers to an abnormality of the occlusion, or alignment, of the teeth and the way the upper and lower teeth fit together, resulting in overcrowding of teeth or in abnormal bite patterns.
Identifier: HP:0000689
Synonyms: Bad bite; Bilateral crossbite; Bilateral crossbite malocclusion; Incorrect relation between upper and lower dental arches; Malalignment of upper and lower dental arches; Malocclusion
Parent terms: is a Tooth malposition
Child terms with annotated genes: Anterior open-bite malocclusion (15)

Genes with this phenotype in their diseases (156):
- TCIRG1: Intermediate osteopetrosis (ORPHA:210110, very rare)
- BCOR: microphthalmia, syndromic 2 (OMIM:300166)
- NCF1: Williams syndrome (ORPHA:904, frequent)
- IRX5: craniofacial dysplasia - osteopenia syndrome (OMIM:611174, 1/1)
- SMCHD1: arhinia, choanal atresia, and microphthalmia (OMIM:603457, 3/40)
- CDH1: Cleft lip/palate (ORPHA:199306, occasional)
- STX1A: Williams syndrome (ORPHA:904, frequent)
- IL11RA: craniosynostosis and dental anomalies (OMIM:614188, 2/2)
- PAX1: otofaciocervical syndrome 2 (OMIM:615560, occasional)
- EDN1: Auriculocondylar syndrome (ORPHA:137888, frequent)
- DNAJC30: Williams syndrome (ORPHA:904, frequent)
- AGO2: Lessel-Kreienkamp syndrome (OMIM:619149, 6/21)
- RHOA: ectodermal dysplasia with facial dysmorphism and acral, ocular, and brain anomalies (OMIM:618727, 1/7)
- EDA: Oligodontia (ORPHA:99798, frequent)
- GLI2: holoprosencephaly 9 (OMIM:610829, 11/14)
- MTM1: X-linked myotubular myopathy (OMIM:310400)
- GNAS: McCune-Albright syndrome (ORPHA:562, occasional)
- MLXIPL: Williams-Beuren syndrome (OMIM:194050, frequent)
- PIK3CA: CLOVES syndrome (ORPHA:140944, occasional)
- PCGF2 (polycomb group ring finger 2): turnpenny-fry syndrome (OMIM:618371)
- TBL2: Williams syndrome (ORPHA:904, frequent)
- FGFR1: Oligodontia (ORPHA:99798, frequent)
- ATR: Seckel syndrome 1 (OMIM:210600)
- GTF2IRD1: Williams syndrome (ORPHA:904, frequent)
- FKBP6: Williams syndrome (ORPHA:904, frequent)
- ERCC6: Cockayne syndrome type 2 (OMIM:133540)
- ASPH: facial dysmorphism-lens dislocation-anterior segment abnormalities-spontaneous filtering blebs syndrome (OMIM:601552, 12/12)
- SATB2: SATB2-associated syndrome due to a chromosomal rearrangement (ORPHA:251028, occasional)
- MAP2K1: cardiofaciocutaneous syndrome 1 (OMIM:115150); Noonan syndrome 1 (OMIM:163950)
- EP300: Rubinstein-Taybi syndrome due to EP300 haploinsufficiency (ORPHA:353284, occasional); Rubinstein-Taybi syndrome due to CREBBP mutations (OMIM:180849, 1/1); Rubinstein-Taybi syndrome due to EP300 haploinsufficiency (OMIM:613684, 5/10)
- FAT4: van Maldergem syndrome 2 (OMIM:615546)
- RPS6KA3: Coffin-Lowry syndrome (OMIM:303600)
- TTI2: intellectual developmental disorder, autosomal recessive 39 (OMIM:615541, 2/3)
- NECTIN1: Cleft lip/palate (ORPHA:199306, occasional)
- MEGF8: MEGF8-related Carpenter syndrome (OMIM:614976, 1/5)
- TWIST2: Barber-Say syndrome (OMIM:209885, 1/12)
- GREM2: Oligodontia (ORPHA:99798, frequent)
- BUD23: Williams syndrome (ORPHA:904, frequent)
- SH3PXD2B: Frank-Ter Haar syndrome (OMIM:249420)
- PLCB4: auriculocondylar syndrome 2 (OMIM:614669); Auriculocondylar syndrome (ORPHA:137888, frequent)
- DLG1: Cleft lip/palate (ORPHA:199306, occasional)
- SOST: sclerosteosis 1 (OMIM:269500)
- ABCC9: intellectual disability and myopathy syndrome (OMIM:619719, 4/6)
- CA2: autosomal recessive osteopetrosis 3 (OMIM:259730)
- SMARCA2: blepharophimosis-impaired intellectual development syndrome (OMIM:619293, 1/12)
- SACK1H: amelogenesis imperfecta, type 3A (OMIM:130900)
- PDGFRA: Cleft lip/palate (ORPHA:199306, occasional)
- CLIP2: Williams syndrome (ORPHA:904, frequent)
- PSMD12: Stankiewicz-Isidor syndrome (OMIM:617516, 1/6)
- FGFR3 (fibroblast growth factor receptor 3): Muenke syndrome (OMIM:602849)
- EIF4H: Williams syndrome (ORPHA:904, frequent)
- WNT10A: Oligodontia (ORPHA:99798, frequent)
- VPS37D: Williams syndrome (ORPHA:904, frequent)
- POLR1C: Treacher-Collins syndrome (ORPHA:861, frequent)
- HSPG2: Schwartz-Jampel syndrome (ORPHA:800, occasional)
- LRP6: Oligodontia (ORPHA:99798, frequent)
- NOTCH2: acroosteolysis dominant type (OMIM:102500)
- GTF2I: Williams syndrome (ORPHA:904, frequent)
- FLCN: Potocki-Lupski syndrome (OMIM:610883)
- FLNA: frontometaphyseal dysplasia 1 (OMIM:305620); Melnick-Needles syndrome (OMIM:309350, 1/1)
- MOCS3: Molybdenum cofactor deficiency, type B2 (OMIM:621373, 1/1)
- TCF12: TCF12-related craniosynostosis (OMIM:615314, 7/72)
- LIMK1: Williams syndrome (ORPHA:904, frequent)
- PRKAR1A: Acrodysostosis 1 with or without hormone resistance (OMIM:101800)
- BMP4: Cleft lip/palate (ORPHA:199306, occasional)
- DPM2: Congenital muscular dystrophy with intellectual disability and severe epilepsy (ORPHA:329178, occasional)
- CREBBP: Rubinstein-Taybi syndrome due to 16p13.3 microdeletion (ORPHA:353281, occasional); Rubinstein-Taybi syndrome due to CREBBP mutations (OMIM:180849, 1/1); Rubinstein-Taybi syndrome due to CREBBP mutations (ORPHA:353277, occasional)
- METTL27 (methyltransferase like 27): Williams syndrome (ORPHA:904, frequent)
- DVL1: autosomal dominant Robinow syndrome 2 (OMIM:616331)
- ACP5: Spondyloenchondrodysplasia (ORPHA:1855, occasional)
- TP63: Cleft lip/palate (ORPHA:199306, occasional)
- DDX59: orofaciodigital syndrome V (OMIM:174300, 2/2)
- SMAD3: Aneurysm-osteoarthritis syndrome (ORPHA:284984, frequent); aneurysm-osteoarthritis syndrome (OMIM:613795, 8/23)
- KDM6A (lysine demethylase 6A): Kabuki syndrome 2 (OMIM:300867, 7/45); Kabuki syndrome 1 (OMIM:147920, 1/4)
- BRAF: cardiofaciocutaneous syndrome 1 (OMIM:115150); Noonan syndrome 1 (OMIM:163950)
- SH3BP2: cherubism (OMIM:118400)
- MSX1: Cleft lip/palate (ORPHA:199306, occasional); Oligodontia (ORPHA:99798, frequent)
- SHANK3: Phelan-McDermid syndrome (OMIM:606232, frequent)
- CDH11: Elsahy-Waters syndrome (OMIM:211380, 2/2)
- FRAS1: Fraser syndrome (ORPHA:2052, frequent); Fraser syndrome 1 (OMIM:219000)
- NSD1 (nuclear receptor binding SET domain protein 1): Sotos syndrome (OMIM:117550, 1/1)
- DOCK3: neurodevelopmental disorder with impaired intellectual development, hypotonia, and ataxia (OMIM:618292, 1/2)
- GJA1 (gap junction protein alpha 1): oculodentodigital dysplasia, autosomal recessive (OMIM:257850)
- NHS: Nance-Horan syndrome (OMIM:302350, 2/2)
- DCHS1: van Maldergem syndrome 1 (OMIM:601390)
- LRP5: autosomal dominant osteosclerosis, Worth type (OMIM:144750)
- BRCA1: Fanconi anemia, complementation group S (OMIM:617883)
- HNRNPK: Neurodevelopmental disorder-craniofacial dysmorphism-cardiac defect-skeletal anomalies syndrome due to a point mutation (ORPHA:453504, frequent); Au-Kline syndrome (OMIM:616580, 1/2); Neurodevelopmental disorder-craniofacial dysmorphism-cardiac defect-skeletal anomalies syndrome due to 9q21.3 microdeletion (ORPHA:352665, frequent)
- PYROXD1: myofibrillar myopathy 8 (OMIM:617258, 2/9)
- WNT10B: Oligodontia (ORPHA:99798, frequent)
- ELN: Williams syndrome (ORPHA:904, frequent); Williams-Beuren syndrome (OMIM:194050, frequent)
- CTSK: Pycnodysostosis (ORPHA:763, occasional)
- KMT2D: Kabuki syndrome 1 (OMIM:147920, 1/4)
- COBLL1: Cleft lip/palate (ORPHA:199306, occasional)
- SUMO1: Oligodontia (ORPHA:99798, frequent)
- TRPS1: trichorhinophalangeal syndrome type I (OMIM:190350)
- PORCN: focal dermal hypoplasia (OMIM:305600); Focal dermal hypoplasia (ORPHA:2092, frequent)
- THOC6 (THO complex subunit 6): THOC6-related developmental delay-microcephaly-facial dysmorphism syndrome (ORPHA:363444, occasional); THOC6-related developmental delay-microcephaly-facial dysmorphism syndrome (OMIM:613680, 2/4)
- SOS1: Noonan syndrome 4 (OMIM:610733)
- ARHGEF38: Cleft lip/palate (ORPHA:199306, occasional)
- CLCN7: Intermediate osteopetrosis (ORPHA:210110, very rare)
- SKI: Shprintzen-Goldberg syndrome (OMIM:182212)
- PCYT1A: spondylometaphyseal dysplasia-cone-rod dystrophy syndrome (OMIM:608940)
- GFPT1: congenital myasthenic syndrome 4C (OMIM:608931)
- SLC39A13: Ehlers-Danlos syndrome, spondylodysplastic type, 3 (OMIM:612350)
- PAX9: Oligodontia (ORPHA:99798, frequent)
- GTF2IRD2: Williams syndrome (ORPHA:904, frequent)
- GPC3: Simpson-Golabi-Behmel syndrome type 1 (OMIM:312870)
- SFRP4: Pyle disease (ORPHA:3005, frequent)
- MUSK: congenital myasthenic syndrome 4C (OMIM:608931)
- MARS1: trichothiodystrophy 9, nonphotosensitive (OMIM:619692, 1/1)
- TCOF1: Treacher-Collins syndrome (ORPHA:861, frequent)
- DHRS3: craniosynostosis-scoliosis syndrome (OMIM:621499, 1/1)
- FREM2: Fraser syndrome (ORPHA:2052, frequent)
- BANF1: Nestor-Guillermo progeria syndrome (OMIM:614008, 1/2)
- TMEM270: Williams syndrome (ORPHA:904, frequent)
- PTH1R: metaphyseal chondrodysplasia, Jansen type (OMIM:156400, 3/5)
- TRIM37: mulibrey nanism (OMIM:253250, 19/42)
- GRHL3: van der Woude syndrome 2 (OMIM:606713, 2/27)
- RIC1: Cleft lip/palate (ORPHA:199306, occasional)
- RFC2: Williams syndrome (ORPHA:904, frequent)
- BRF1: cerebellar-facial-dental syndrome (OMIM:616202, 6/6); Cerebellar-facial-dental syndrome (ORPHA:444072, very frequent)
- ERCC8: Cockayne syndrome type 1 (OMIM:216400)
- RDH11 (retinol dehydrogenase 11): retinitis pigmentosa-juvenile cataract-short stature-intellectual disability syndrome (OMIM:616108, 3/3); Retinitis pigmentosa-juvenile cataract-short stature-intellectual disability syndrome (ORPHA:436245, frequent)
- PPFIA3: PPFIA3-related neurodevelopmental disorder (OMIM:621122, 1/1)
- GRIP1: Fraser syndrome (ORPHA:2052, frequent)
- MYOD1: myopathy, congenital, with diaphragmatic defects, respiratory insufficiency, and dysmorphic facies (OMIM:618975, 1/1)
- CHRNG: autosomal recessive multiple pterygium syndrome (OMIM:265000, 2/3)
- RAI1: Potocki-Lupski syndrome (OMIM:610883)
- AMER1: osteopathia striata with cranial sclerosis (OMIM:300373)
- GNAI3: Auriculocondylar syndrome (ORPHA:137888, frequent); auriculocondylar syndrome 1 (OMIM:602483)
- TGFA: Oligodontia (ORPHA:99798, frequent)
- EFEMP1: cutis laxa, autosomal recessive, type 1d (OMIM:620780, 1/1)
- PIK3R1: SHORT syndrome (OMIM:269880)
- EDARADD: Oligodontia (ORPHA:99798, frequent)
- FGFR2: Apert syndrome (ORPHA:87, frequent); Apert syndrome (OMIM:101200, 11/13)
- CHRNE: congenital myasthenic syndrome 4C (OMIM:608931)
- DVL3 (dishevelled segment polarity protein 3): autosomal dominant Robinow syndrome 3 (OMIM:616894, 1/4)
- PLEKHM1: Intermediate osteopetrosis (ORPHA:210110, very rare)
- ARHGAP29: Cleft lip/palate (ORPHA:199306, occasional)
- PTPN11: Noonan syndrome 1 (OMIM:163950)
- GPR101: Acromegaly (ORPHA:963, occasional)
- MAP2K2: cardiofaciocutaneous syndrome 1 (OMIM:115150)
- AIP: Acromegaly (ORPHA:963, occasional)
- KRAS (KRas proto-oncogene, GTPase): cardiofaciocutaneous syndrome 1 (OMIM:115150)
- CDC42: Takenouchi-Kosaki syndrome (OMIM:616737, 2/2); Takenouchi-Kosaki syndrome (ORPHA:487796, occasional)
- IRF6: Cleft lip/palate (ORPHA:199306, occasional); Oligodontia (ORPHA:99798, frequent)
- DLX4: Cleft lip/palate (ORPHA:199306, occasional)
- TSPAN7: intellectual developmental disorder, X-linked 58 (OMIM:300210, 1/1)
- GNAQ: Sturge-Weber syndrome (ORPHA:3205, occasional)
- POLR1B: Treacher-Collins syndrome (ORPHA:861, frequent)
- FGD1: Aarskog-Scott syndrome, X-linked (OMIM:305400, 1/11)
- BAZ1B: Williams syndrome (ORPHA:904, frequent)
- ANKH: craniometaphyseal dysplasia, autosomal dominant (OMIM:123000, 2/2)
- POLR1D: Treacher-Collins syndrome (ORPHA:861, frequent)
- OBSL1: 3M syndrome 2 (OMIM:612921)

Further genes annotated to more specific terms (13):
- AMELX (amelogenin X-linked)
- ATP6V1B2 (ATPase H+ transporting V1 subunit B2)
- BMP2 (bone morphogenetic protein 2)
- DSPP (dentin sialophosphoprotein)
- ENAM (enamelin)
- FAM20A (FAM20A golgi associated secretory pathway pseudokinase)
- GPR68 (G protein-coupled receptor 68)
- ITGB6 (integrin subunit beta 6)
- KCNH1 (potassium voltage-gated channel subfamily H member 1)
- KCNN3 (potassium calcium-activated channel subfamily N member 3)
- KLK4 (kallikrein related peptidase 4)
- MMP20 (matrix metallopeptidase 20)
- RELT (RELT TNF receptor)
